Set: homologous chromosome segregation (GO:0045143)
Species: Caenorhabditis elegans
Database: WormEnrichr library GO Biological Process GeneRIF Predicted zscore
Set type: genes predicted for the term from their co-expression with genes already linked to it

Genes (200):
abi-1, ani-1, ani-2, ari-1.4, asps-1, athp-1, bath-19, C06A5.8, C08F8.3, C16C8.12, C27D9.1, C27F2.7, C28A5.1, C30G12.6, C50B6.3, C50E3.5, C50F2.2, cbd-1, cdc-25.1, cec-10, ced-3, cey-2, cey-3, chl-1, chs-1,
cin-4, citk-2, clk-2, cpb-3, cpg-1, cpg-4, cye-1, cyk-4, cyp-31A3, D1044.6, deps-1, dgtr-1, dna-2, dnsn-1, dog-1, duo-1, duo-3, ect-2, egg-2, egg-3, egg-4, egg-5, egg-6, ego-1, F26G1.1,
F54E12.2, F56C9.6, gla-3, gld-3, gldi-5, glh-2, glh-3, glp-1, gon-4, gsox-1, gyg-2, H04D03.2, H05L14.2, har-2, hcp-1, hcp-2, hcp-4, herd-1, heri-1, him-1, him-17, him-6, hira-1, hmg-12, hpo-40,
hpr-17, hrde-1, hrpk-2, htp-3, icp-1, ima-1, ima-2, ints-2, inx-22, isw-1, K05C4.4, K09D9.12, K09E3.7, K11H3.4, K11H3.8, K12D12.5, kca-1, klc-1, klp-18, klp-19, let-99, lex-1, lotr-1, M01F1.8, maph-1.2,
memi-1, memi-2, memi-3, mes-4, mex-5, mip-1, mip-2, morc-1, mre-11, msh-2, msh-6, mut-7, nefr-1, nemp-1, nmy-2, nos-1, npp-10, npp-14, npp-15, npp-9, ntl-2.2, oops-1, orc-1, orc-4, pgap-1,
pid-5, plk-1, plk-2, pold-1, pole-1, polq-1, prg-1, puf-11, puf-3, puf-5, puf-8, R06C7.2, R07B7.2, R10H10.7, R119.1, rad-54.L, rcor-1, rev-3, rga-3, rme-2, rmh-1, rnp-8, rod-1, rpap-2, rrf-3,
rsa-2, rtel-1, scc-1, sep-1, smc-4, smc-5, smc-6, smgl-2, snpc-1.2, snpc-4, spd-5, sqv-5, such-1, sumv-1, sun-1, syp-5, T01C3.3, T07C4.3, T22D1.5, T24D1.2, T24D1.3, T26A5.2, tbcd-1, tim-1, usip-1,
usp-48, W05F2.6, W06B4.1, wago-1, wago-4, wdr-5.3, wee-1.3, wrn-1, xnd-1, xpf-1, Y43E12A.3, Y53C12A.11, Y53F4B.9, Y57A10A.1, Y57A10A.31, ythc-2, ZC317.7, zif-1, zim-3, zipt-7.1, ZK973.1, ztf-1, ztf-20, zwl-1, zyg-9
